# CYTOPLASMIC VESCICLE FOR MRNA REGULATION

Organism: Homo sapiens
Source: Enrichr library CM4AI U2OS Protein Localization Assemblies
Set type: subunits of a protein complex or assembly
Resource: https://cm4ai.org/

Genes (43):
- DDX6 (DEAD-box helicase 6)
- PRDX3 (peroxiredoxin 3)
- DCP1A (decapping mRNA 1A)
- THBS3 (thrombospondin 3)
- MEMO1 (mediator of cell motility 1)
- DGKA (diacylglycerol kinase alpha)
- KCTD8 (potassium channel tetramerization domain containing 8)
- LSM1 (LSM1 homolog, mRNA degradation associated)
- PHLDB1 (pleckstrin homology like domain family B member 1)
- EIF4ENIF1 (eukaryotic translation initiation factor 4E nuclear import factor 1)
- UBA5 (ubiquitin like modifier activating enzyme 5)
- GNL1 (G protein nucleolar 1)
- TAOK1 (TAO kinase 1)
- CCDC93 (CCC complex scaffolding subunit CCDC93)
- ITPR3 (inositol 1,4,5-trisphosphate receptor type 3)
- PATL1 (PAT1 homolog 1, processing body mRNA decay factor)
- TDRP (testis development related protein)
- PRPS1L1 (phosphoribosyl pyrophosphate synthetase 1 like 1)
- EXOSC4 (exosome component 4)
- BRAF (B-Raf proto-oncogene, serine/threonine kinase)
- EDC3 (enhancer of mRNA decapping 3)
- BTBD1 (BTB domain containing 1)
- DCP1B (decapping mRNA 1B)
- PLEK2 (pleckstrin 2)
- LSM14A (LSM14A mRNA processing body assembly factor)
- AKAP7 (A-kinase anchoring protein 7)
- EIF1AD (eukaryotic translation initiation factor 1A domain containing)
- GPHN (gephyrin)
- RCOR2 (REST corepressor 2)
- MPO (myeloperoxidase)
- SMG5 (SMG5 nonsense mediated mRNA decay factor)
- EIF4E (eukaryotic translation initiation factor 4E)
- FANCD2OS (FANCD2 opposite strand)
- PHKG2 (phosphorylase kinase catalytic subunit gamma 2)
- COL1A2 (collagen type I alpha 2 chain)
- TEN1 (TEN1 subunit of CST complex)
- EDC4 (enhancer of mRNA decapping 4)
- AGO3 (argonaute RISC catalytic component 3)
- DLG1 (discs large MAGUK scaffold protein 1)
- MAPK8IP3 (mitogen-activated protein kinase 8 interacting protein 3)
- MYOM3 (myomesin 3)
- BLOC1S5 (biogenesis of lysosomal organelles complex 1 subunit 5)
- HDHD2 (haloacid dehalogenase like hydrolase domain containing 2)
